# intracellular monoatomic cation homeostasis

Organism: Caenorhabditis elegans
Source: Gene Ontology annotations
Aspect: biological process
Evidence codes: IBA biological aspect of ancestor; IEA electronic annotation

A homeostatic process involved in the maintenance of a steady state level of monoatomic cations within a cell. Monatomic cations (also called simple cations) are cations consisting of exactly one atom.

Genes annotated directly (4):
- zipt-16 (Zrt (ZRT), Irt- (IRT-) like Protein Transporter): involved in, IBA
- zipt-15 (Zinc transporter ZIP8): involved in, IBA
- vha-12 (V-type proton ATPase subunit B 1): involved in, IEA
- spe-5 (V-type proton ATPase subunit B 2): involved in, IEA

Further genes annotated to more specific terms (101):
abtm-1 abts-1 aco-1 atp-1 catp-1 catp-2 catp-3 catp-4 catp-5 catp-6 catp-7 catp-8 ccdc-47 cdf-1 cisd-1 cln-3.1 cln-3.2 crt-1 eat-6 emre-1 F02E9.1 F22B5.10 frh-1 ftn-1 ftn-2
glrx-3 gphr-1 gphr-2 hizr-1 iscu-1 K09A9.6 M02D8.3 mca-1 mca-2 mca-3 mcu-1 micu-1 micu-3 ncx-10 ncx-2 ncx-3 ncx-4 ncx-5 ncx-6 ncx-7 ncx-8 ncx-9 nhx-1 nhx-2 nhx-3
nhx-5 nhx-6 nhx-9 nkb-1 nkb-2 nkb-3 ooc-3 pbo-4 pdfr-1 pdzd-8 pmr-1 rab-14 ril-2 sca-1 sco-1 slc-30A5 slc-30A9 smf-1 smf-2 smf-3 snpn-1 spe-41 stim-1 T07A9.12 T12D8.10
tag-65 trp-1 trp-2 unc-32 unc-68 vha-1 vha-13 vha-14 vha-15 vha-16 vha-18 vha-19 vha-2 vha-20 vha-5 vha-6 vha-7 vha-9 W01A8.8 Y41E3.8 Y54F10AL.1 Y92H12A.5 zipt-13 zipt-17 zipt-7.1
zipt-7.2

Identifier: GO:0030003
Synonyms: cellular monoatomic cation homeostasis
Parent terms: is a intracellular monoatomic ion homeostasis; is a monoatomic cation homeostasis
Child terms with annotated genes: intracellular calcium ion homeostasis (40); intracellular copper ion homeostasis (1); intracellular iron ion homeostasis (13); intracellular zinc ion homeostasis (8); intracellular sodium ion homeostasis (8); intracellular potassium ion homeostasis (9); intracellular manganese ion homeostasis (3); regulation of intracellular pH (32)
